Disease: patterned macular dystrophy
Species: Saccharomyces cerevisiae S288C
Database: Alliance of Genome Resources disease annotations
Description: A macular degeneration characterized by abnormal accumulation of lipofuscin in the retinal pigment epithelium in a distinct pattern, patterns include; reticular ('fishnet-like'), macroreticular ('spider-shaped'), and butterfly-shaped.
Identifier: DOID:0060863
Synonyms: butterfly dystrophy of retinal pigment epithelium; butterfly-shaped pigmentary macular dystrophy; butterfly-shaped pigment dystrophy of the fovea; patterned dystrophy of retinal pigment epithelium
Parent terms: is a dystrophies primarily involving the retinal pigment epithelium; is a macular degeneration
Evidence codes: IEA electronic annotation

Associated genes (1):
- NMA111 (Nma111p): implicated via orthology, IEA based on HTRA1 (Hsa)
